adult lobula plate astrocyte-like glial cell
Drosophila melanogaster, Alliance of Genome Resources curated wild-type expression

Astrocyte-like glial cell with its cell body located at the surface of the adult lobula plate.

Identifier: FBbt:00111368
Synonyms: adult lobula plate reticular glial cell; lobula plate astrocyte-like glia
Parent terms: is a adult lobula complex astrocyte-like glial cell

Genes expressed here (1):
- vkg (viking): (adult stage, in situ reporter) PMID:25426014
